CREB5 (cAMP responsive element binding protein 5)
Homo sapiens, ChEA3 tissue library, colon

Content: genes co-expressed with the factor in samples of this tissue

Co-expressed genes (300):
CLEC7A, C5AR1, RASGRP4, HRH2, ITGAX, P2RY13, MEFV, LILRB3, LRRK2, LILRB2, SIGLEC9, TLR8, BCL6, ADGRE3, LILRA6, LILRA1, SLC11A1, SIRPB2, LILRA2, NFAM1, TLR5, NOD2, PILRA, NCF2, FPR1,
TLR6, SIRPB1, LAT2, NAMPTP1, CD300LB, HCK, ITGAM, NLRC4, PTAFR, GLT1D1, NME8, MEGF9, JAML, LYN, HAL, LILRA5, TLR2, TMEM71, CXCR2, CXCR1, SIGLEC5, RIPOR2, MYO1F, IGSF6, ARRB2,
MNDA, FGR, ADGRG3, THEMIS2, AQP9, PRAM1, TNFRSF10C, FFAR2, FMNL1, CPPED1, LCP1, PIK3R5, CLEC4A, CLEC4D, OSCAR, MOB3A, LRRC25, SPI1, ADAM8, VNN2, PLXNC1, ALPL, PIK3CD, APBB1IP, IL17RA,
FAM157A, ZNF467, SSH2, GPR27, GCA, TREML2, NLRP12, CMTM2, TMEM154, MMP25, SIRPD, PTPRC, VAV1, CYTH4, PREX1, CSF3R, ZDHHC18, CFP, SELL, CDH23, EVI2B, GAB3, C19orf38, FYB1, CLEC12A,
CSF2RB, RP11-848G14.5, WAS, SLC12A6, TNFRSF1B, RP4-576H24.2, VSIR, SLC46A2, ALOX5, RASSF2, STX11, CDC42SE1, RGS18, C16orf54, ATG16L2, LLNLF-173C4.1, SRGN, PLCB2, IPCEF1, INKA2, EVI2A, TAGAP, LST1, PPM1M, NFE2,
FRAT1, TREM1, FUT7, LAPTM5, S100A9, NLRP1, NCF1B, RP4-669L17.8, LLNLF-173C4.2, CLEC12B, ABTB1, RP11-206L10.2, FOLR3, SLC25A37, GPSM3, RNF175, FPR2, RNF149, ICAM3, CTD-3088G3.8, CD300A, ARHGAP25, ITGB2, STK10, BIN2,
FGD3, CD300E, PHF21A, SIGLEC14, DPEP2, FCGR3A, TMEM121B, PSTPIP1, HK3, PADI4, AC018755.18, MYBPC3, PROK2, RGS19, ADGRE1, CLEC4E, NAMPT, FCGR1BP, ACSL1, ARHGAP30, RIN3, CDKN2D, HCLS1, ADGRE2, DOCK8,
RP11-327P2.7, ARHGAP9, SP110, S1PR4, RP11-34P13.15, SEMA4D, ARHGDIB, APOBEC3A, ROPN1L, AC079325.6, LILRB1, SNN, PLEKHO2, MX2, OR52K3P, ADGRE5, MCEMP1, PRKCB, LCP2, BASP1, SLA, DOK3, GPR132, FES, ANKRD13D,
NCF1C, NTNG2, RPL7AP64, RP11-229P13.27, RGS2, CR1, CSTA, XPO6, DOCK2, LTB4R, C11orf21, SEMA4A, TNFSF14, RARA, RP11-321E2.5, NCF1, FCN1, IL6R, SELPLG, ST8SIA4, TLR1, CORO1A, MYO1G, SLC12A9, CD53,
CD33, RASSF5, CD300C, CARD8, TNFAIP2, RGS14, PARVG, CX3CR1, RNF166, SOFU1, CD48, DENND3, ATP6V1B2, LINGO3, LSP1, AKNA, AGER, NHSL2, HLA-E, AMPD2, SNX20, PPP1R18, CERKL, ADCY7, CCR1,
WIPF1, RP1-229K20.5, MRTFA, NINJ1, TASL, STAT5B, NCF4, ITGAL, SAP25, OLIG1, CXorf65, VNN3P, IKZF1, ARHGEF6, TECPR2, CEACAM4, LRRC4, R3HDM4, MS4A14, COTL1, IQSEC1, SLCO3A1, FCGR3B, TBXAS1, C9orf72,
PRMT2IP, CASS4, CLEC2B, KCNAB2, HLA-C, RNF24, MTCO3P5, CCR7, XKR8, LPAR2, TNFRSF8, DAPP1, ARAP1, ARHGAP45, KCNJ15, PATL2, SH2B2, PGS1, NATD1, CD300LF, BTK, GPR171, FAM78A, TUBB1, PHOSPHO1
